GO term: negative regulation of epidermal growth factor-activated receptor activity
Species: Xenopus tropicalis
Database: Gene Ontology annotations
Description: Any process that stops, prevents, or reduces the frequency, rate or extent of EGF-activated receptor activity.
Identifier: GO:0007175
Synonyms: down regulation of epidermal growth factor receptor activity; down-regulation of epidermal growth factor receptor activity; downregulation of epidermal growth factor receptor activity; EGF receptor downregulation; negative regulation of EGF receptor activity; negative regulation of EGFR activity
Parent terms: is a negative regulation of epidermal growth factor receptor signaling pathway; is a negative regulation of protein tyrosine kinase activity; is a negative regulation of signaling receptor activity
Aspect: biological process
Evidence codes: ISS sequence or structural similarity

Genes annotated directly (2):
- zfyve28a (zinc finger FYVE-type containing 28a): acts upstream of or within, ISS
- zgpat (zinc finger, CCCH-type with G-patch domain): acts upstream of or within, ISS
